Organism: Homo sapiens
Source: Harmonizome dataset GeneRIF Biological Term Annotations
Set type: biological term
Association: gene-biological term associations from literature-supported statements describing functions of genes
Measurement: association by literature curation

Genes (35):
AMH AR ART3 AZF1 BCL2 BRDT CFTR CHD2 CRISP1 DDR1 ETV5 GNAO1 HLA-DPB1 HLA-DQB1 HLA-DRB1 HMOX1 HORMAD1 HORMAD2 INHBA MIR141 MIR429 MIR7-1 MTHFR NANOS1 NPPB
NR0B1 PGAM4 RBMX SIRPA SIRPG SOHLH1 SOX5 SYCP3 TGFB1 TGFB1I1

Gene list: nonobstructive
